Organism: Sus scrofa
Source: Gene Ontology annotations
Aspect: molecular function
Evidence codes: IBA biological aspect of ancestor; IEA electronic annotation

Genes annotated directly (2):
- POLD3: contributes to, IBA
- POLD4: contributes to, IBA

Genes annotated directly: enables, IEA; IBA (14):
- POLK
- POLQ
- POLG
- POLL
- POLE
- REV3L
- POLM
- POLD1
- POLB
- REV1
- POLA1
- POLN
- POLI
- POLH

Genes annotated directly: enables, IEA (139):
A0A286ZRE0 A0A286ZY75 A0A287A0G8 A0A287A798 A0A287AFM3 A0A287BLG7 A0A5G2Q7G9 A0A5G2Q7N4 A0A5G2Q8M2 A0A5G2Q8Q7 A0A5G2Q8T6 A0A5G2Q8W9 A0A5G2QAV7 A0A5G2QBF5 A0A5G2QCQ1 A0A5G2QDF7 A0A5G2QES8 A0A5G2QFD3 A0A5G2QFP6 A0A5G2QFW4 A0A5G2QGT0 A0A5G2QH26 A0A5G2QHU8 A0A5G2QI76 A0A5G2QKQ6
A0A5G2QLI8 A0A5G2QMT4 A0A5G2QN05 A0A5G2QNB1 A0A5G2QNC9 A0A5G2QNG2 A0A5G2QNM1 A0A5G2QNP1 A0A5G2QQ32 A0A5G2QQL0 A0A5G2QQR4 A0A5G2QQW9 A0A5G2QRR1 A0A5G2QSJ9 A0A5G2QTW4 A0A5G2QUM5 A0A5G2QUW0 A0A5G2QUX1 A0A5G2QW00 A0A5G2QWM1 A0A5G2QXQ4 A0A5G2QXR6 A0A5G2QXT9 A0A5G2QY93 A0A5G2QYL1
A0A5G2QZG6 A0A5G2QZJ7 A0A5G2R009 A0A5G2R0S8 A0A5G2R1Q6 A0A5G2R1T9 A0A5G2R2Q6 A0A5G2R350 A0A5G2R364 A0A5G2R3D3 A0A5G2R4Q3 A0A5G2R4Q9 A0A5G2R5W2 A0A5G2R626 A0A5G2R6E3 A0A5G2R6T8 A0A5G2R6Z9 A0A5G2R707 A0A5G2R895 A0A5G2R9K1 A0A5G2R9L0 A0A5G2RA61 A0A5G2RAC5 A0A5G2RB03 A0A5G2RBF5
A0A5G2RBJ7 A0A5G2RC19 A0A5G2RDC0 A0A5G2RDI1 A0A5G2RF97 A0A5G2RFW3 A0A5G2RG92 A0A5G2RH70 A0A5G2RKG6 A0A5G2RKI7 A0A5G2RLG7 A0A5G2RLT5 A0A5G2RM13 A0A5G2RN55 A0A8D0TMC6 A0A8D1EXQ9 A0A8W4F7Y8 A0A8W4F805 A0A8W4F853 A0A8W4F8C8 A0A8W4F9H2 A0A8W4FA51 A0A8W4FAI1 A0A8W4FBV6 A0A8W4FC41
A0A8W4FCA6 A0A8W4FCE3 A0A8W4FCI1 A0A8W4FD24 A0A8W4FD71 A0A8W4FDC4 A0A8W4FEB8 A0A8W4FET2 A0A8W4FEX5 A0A8W4FEX9 A0A8W4FFF9 A0A8W4FGJ4 A0A8W4FGW0 A0A8W4FHS6 A0A8W4FIT4 A0A8W4FIW5 A0A8W4FIY6 A0A8W4FJ76 A0A8W4FJA8 A0A8W4FJC3 A0A8W4FJX2 A0A8W4FKK6 A0A8W4FKL6 A0A8W4FKT9 A0A8W4FKW2
A0A8W4FLV3 A0A8W4FMW3 A0A8W4FND5 A0A8W4FNM3 A0A8W4FNX0 A0A8W4FPK4 A0A8W4FPM8 A0A8W4FPX5 A0A8W4FR79 DNTT F8S321 POLG2 PRIMPOL TERT

GO term: DNA-directed DNA polymerase activity
Catalysis of the reaction: deoxynucleoside triphosphate + DNA(n) = diphosphate + DNA(n+1); DNA-template-directed extension of the 3'-end of a DNA strand by one nucleotide at a time.
Identifier: GO:0003887
Parent terms: is a DNA polymerase activity
